# GOBP_POSITIVE_REGULATION_OF_NATURAL_KILLER_CELL_MEDIATED_IMMUNITY

Organism: Mus musculus
Source: MSigDB 2026.2.Mm, GO biological process

positive regulation of natural killer cell mediated immunity

Members (38):
Klri2, Ap1g1, Klre1, Bid, H60b, Il21, Stat5b, Pik3c3, Gimap3, Nectin2, Vav1, Ulbp1, Sh2d1b2, Slamf6, Il18rap, Klrb1c, Klrk1, Il12a, Cd226, Crtam, Lamp1, H2-M3, Gimap5, Rasgrp1, Il12b,
Rasgrp4, Dpp4, Clnk, Stat5a, Klrd1, Sh2d1b1, Pvr, Sh2d1a, Cd160, Klri1, Lag3, Raet1e, Cadm1

Exact source: GO:0002717
